# spermatogenic failure 3

Organism: Saccharomyces cerevisiae S288C
Source: Alliance of Genome Resources disease annotations
Evidence codes: IEA electronic annotation

A spermatogenic failure that is characterized by autosomal dominant inheritance of nonobstructive asthenozoospermia that has material basis in heterozygous mutation in the SLC26A8 gene on chromosome 6p21.

Associated genes (1):
- NPL3 (mRNA-binding protein NPL3): implicated via orthology, IEA based on SRSF6 (Hsa)

Identifier: DOID:0070168
Synonyms: non-obstructive azoospermia; nonobstructive azoospermia; SPGF3
Parent terms: is a autosomal dominant disease; is a spermatogenic failure; is a azoospermia
